Organism: Homo sapiens
Source: miEAA, GO Annotations indirect mature

microRNAs (100):
- hsa-let-7a-5p
- hsa-let-7c-5p
- hsa-miR-106a-5p
- hsa-miR-106b-5p
- hsa-miR-124-3p
- hsa-miR-1273h-5p
- hsa-miR-130b-3p
- hsa-miR-134-5p
- hsa-miR-142-3p
- hsa-miR-143-3p
- hsa-miR-149-3p
- hsa-miR-17-3p
- hsa-miR-17-5p
- hsa-miR-183-3p
- hsa-miR-183-5p
- hsa-miR-186-5p
- hsa-miR-1910-5p
- hsa-miR-192-5p
- hsa-miR-196a-5p
- hsa-miR-204-5p
- hsa-miR-20a-5p
- hsa-miR-20b-5p
- hsa-miR-2114-5p
- hsa-miR-215-5p
- hsa-miR-218-5p
- hsa-miR-221-5p
- hsa-miR-223-3p
- hsa-miR-24-3p
- hsa-miR-25-3p
- hsa-miR-296-3p
- hsa-miR-29a-3p
- hsa-miR-29b-3p
- hsa-miR-29c-3p
- hsa-miR-30a-5p
- hsa-miR-30b-3p
- hsa-miR-30c-1-3p
- hsa-miR-30c-2-3p
- hsa-miR-30c-5p
- hsa-miR-3122
- hsa-miR-32-5p
- hsa-miR-320a-3p
- hsa-miR-338-3p
- hsa-miR-34a-5p
- hsa-miR-34c-5p
- hsa-miR-3529-3p
- hsa-miR-3609
- hsa-miR-3622b-5p
- hsa-miR-3689a-3p
- hsa-miR-3689b-3p
- hsa-miR-3689c
- hsa-miR-375-3p
- hsa-miR-383-3p
- hsa-miR-3910
- hsa-miR-3913-5p
- hsa-miR-4284
- hsa-miR-4292
- hsa-miR-4308
- hsa-miR-4452
- hsa-miR-4493
- hsa-miR-449a
- hsa-miR-449b-5p
- hsa-miR-450a-1-3p
- hsa-miR-4521
- hsa-miR-455-3p
- hsa-miR-4697-3p
- hsa-miR-4720-5p
- hsa-miR-4728-5p
- hsa-miR-4796-3p
- hsa-miR-4799-3p
- hsa-miR-486-3p
- hsa-miR-519d-3p
- hsa-miR-526b-3p
- hsa-miR-548ah-5p
- hsa-miR-548at-5p
- hsa-miR-548az-5p
- hsa-miR-548c-3p
- hsa-miR-548n
- hsa-miR-548t-5p
- hsa-miR-5588-5p
- hsa-miR-5693
- hsa-miR-605-3p
- hsa-miR-6089
- hsa-miR-6126
- hsa-miR-6513-5p
- hsa-miR-6779-5p
- hsa-miR-6780a-5p
- hsa-miR-6785-5p
- hsa-miR-6788-5p
- hsa-miR-6791-5p
- hsa-miR-6799-5p
- hsa-miR-6883-5p
- hsa-miR-7106-5p
- hsa-miR-769-5p
- hsa-miR-7977
- hsa-miR-8073
- hsa-miR-887-5p
- hsa-miR-9-3p
- hsa-miR-92b-3p
- hsa-miR-93-5p
- hsa-miR-98-5p

microRNA set: C-X3-C chemokine binding (GO:0019960)
